Organism: Saccharomyces cerevisiae S288C
Source: Gene Ontology annotations
Aspect: biological process
Evidence codes: IBA biological aspect of ancestor; IDA direct assay; IEA electronic annotation; IMP mutant phenotype; RCA reviewed computational analysis

Genes annotated directly (7):
- ILV2 (acetolactate synthase catalytic subunit): involved in, IDA PMID:16390333; IDA PMID:2406721; IMP PMID:2406721; IEA
- BAT2 (branched-chain-amino-acid transaminase BAT2): involved in, IDA PMID:8798704; IMP PMID:8798704; IEA; RCA
- ILV5 (ketol-acid reductoisomerase): involved in, IMP PMID:14124940; IEA; RCA
- ILV6 (acetolactate synthase regulatory subunit): involved in, IDA PMID:16390333; IDA PMID:8972574; IEA; IBA
- BAT1 (branched-chain-amino-acid transaminase BAT1): involved in, IDA PMID:8798704; IMP PMID:8798704; IEA; RCA
- AAN1 (Aan1p): acts upstream of or within, IMP PMID:35577788
- ILV3 (dihydroxy-acid dehydratase ILV3): involved in, IMP PMID:14124940; IEA; IBA; RCA

Genes annotated directly: involved in, RCA (5):
ILV1, LEU1, LEU2, LEU4, LEU9

Complexes and other annotated entities (1):
- Acetolactate synthase complex: involved in, IDA PMID:16390333; RCA

Further genes annotated to more specific terms (1):
MMF1

GO term: branched-chain amino acid biosynthetic process
The chemical reactions and pathways resulting in the formation of amino acids containing a branched carbon skeleton, comprising isoleucine, leucine and valine.
Identifier: GO:0009082
Synonyms: branched chain family amino acid anabolism; branched chain family amino acid biosynthesis; branched chain family amino acid biosynthetic process; branched chain family amino acid formation; branched chain family amino acid synthesis
Parent terms: is a branched-chain amino acid metabolic process; is a carboxylic acid biosynthetic process
Child terms with annotated genes: L-leucine biosynthetic process (6); L-valine biosynthetic process (6); L-isoleucine biosynthetic process (6)
